# TGFBR1 (transforming growth factor beta receptor 1)

Organism: Homo sapiens
Source: KEA3, PhosphoSitePlus 2021 library
Content: substrates from PhosphoSitePlus

Substrates (6):
EEF1A1, ENG, OTUB1, SMAD2, TGFBR3, TP63
